Gene set: intracellular organelle part
Species: Homo sapiens
Database: Harmonizome dataset COMPARTMENTS Text-mining Protein Localization Evidence Scores
Description: A constituent part of an intracellular organelle, an organized structure of distinctive morphology and function, occurring within the cell. Includes constituent parts of the nucleus, mitochondria, plastids, vacuoles, vesicles, ribosomes and the cytoskeleton but excludes the plasma membrane. (Gene Ontology, GO_0044446)
Set type: cellular component
Association: protein-cellular component associations from automated text-mining of biomedical literature
Measurement: association by text-mining

Genes (1650):
H3-3B, H3-3A, H3-7, TP53, CASP3, DNAH8, CD4, TPM1, GFAP, CD34, BAX, ENO2, CDH1, H2AC18, H2AC19, H2AC20, MAPT, MAP2, CALM2, CALM3, CALM1, NES, SYP, AKT1, FN1,
TUBA1A, PCNA, HDAC9, VCL, H4C6, H4C3, H4C2, H4C1, H4C5, H4C4, H4C12, H4C11, H4C9, H4C8, H4C13, H4C16, H4C15, H4C14, DES, ATM, MYLK, PARP1, TNNT2, CALD1, ANXA5,
CD68, MYH6, CASP9, H2AX, INS, MAP4, SOD2, GSN, SRC, SMARCA4, HSPA4, MGAM, DNM2, CDC42, BRCA1, KRT7, AURKB, BCL2L1, CASP8, CDK1, MYOD1, NEFH, MBP, ALB, MYOG,
NGF, KRT8, JUN, PLK1, DCTN1, RAC1, RAC3, RAD51, CDKN2A, TOP1, LMNA, TNF, ESR1, ACTG1, F8, ANK1, VIM, MB, DNTT, SMARCA2, CTCF, CDC20, HDAC1, TTN, NEFM,
NCAM1, CAT, CHEK1, TFAM, MACROH2A1, IGF1, DNMT3B, MYO5A, ALPP, H2AB2, ALPG, CSN1S1, TNNI3, ALPL, ACTB, KRAS, CDH2, H2AB1, HRAS, H2AC8, H2AC4, TGFB1, H2AZ2, CDK2, MACROH2A2,
MRE11, H2AC11, B3GAT1, H2AC17, H2AJ, H2AC14, H2AC7, H2AC12, HBA2, EPB41, HBA1, EZH2, KRT5, PFN1, KRT14, TERT, DECR1, PRKN, TH, SPTB, CCNB1, ACP3, FMN1, KRT18, PFN2,
FGF2, ERBB2, BUB1B, PFN4, CD44, KRT20, TJP1, AIFM1, PXN, RBFOX3, CALB2, DNMT1, DMD, CDK9, NPM1, CS, CCR5, NUCLEOLIN, PML, BIRC5, MCM7, BCL2, PTPA, RAD50, EGFR,
MAP1B, EZR, CCND1, CDKN1A, CASR, POLG, H2BC1, FBLL1, SEPTIN5, PGR, H2BC26, H2BC18, H2BC9, H2BC5, H2BC7, H2BC4, NUMA1, PRC1, MCM2, MECP2, KIF11, FOS, LYZ, BDNF, EMD,
CHGA, CALCA, DNAH9, CENPB, CDC6, DNASE1, MSN, AR, PRKDC, GLB1, HSP90AA1, BRCA2, CNTLN, MYL12A, AFP, THY1, MDM2, IFNA1, TSPO, NR3C1, SRSF2, MLH1, CTTN, GLUL, NANOG,
MLANA, MARS1, APOBEC3G, CD79A, HBE1, ATR, FSCN1, CCNT1, DCX, GAPDH, BUB1, BMI1, GSTA1, TAT, GSTA4, RDX, GSTA3, KAT2B, GSTA2, SUV39H1, CENPC, CBX5, IL1B, STAT3, MYC,
MTOR, GJA1, XPO1, PTPRC, UCP2, FLG, DSP, SP100, ERVW-1, HNRNPC, CENPE, TERF1, PCNT, PPIF, DYNC1H1, RAD52, PTMS, IL6, INCENP, S100B, KDM1A, CALR, HK1, CDK5, MSH2,
HLA-B, CRYAB, CREB1, DNAH5, HNRNPDL, PPP1R12A, COIL, ICAM1, HDAC2, WRN, ZEB1, MT-ATP8, TF, MYH9, MAPK8, SIRT1, SOX2, FANCD2, KRT19, RNASEH2A, POMC, CLIP1, VASP, MYO6, WT1,
NOTCH1, CALB1, SMARCB1, GPX1, ACHE, ESPL1, STAR, DAXX, DNAH14, DNAH12, KITLG, DHFR, POLI, FASLG, MYF5, MMP9, MMP2, VEGFA, PVALB, PROM1, KRT1, CREBBP, PPARG, KRT86, SNRNP70,
MYH7, DIABLO, GPX4, AIF1, TNFSF10, LGALS4, IL2, RAD21, RB1, PTEN, LAMP1, GPX5, KLK3, CANX, IVL, SRSF1, DYNLL1, NEFL, CENPS, MYH11, SMC3, TG, NEB, LMNB1, WAS,
PLEK, HDAC6, DDX19B, EDA, ITGAM, SMN2, TAC1, CDK4, KRT81, RFC1, NRAS, CBS, BRD4, MYBPC3, DNMT3A, CDC45, CDC14A, BCL2L11, PAFAH1B1, CAST, FUT4, SNRPA, PTH, SPTA1, RFC5,
BANF1, ASXL1, HMGB1, NF1, FTH1, SLC25A16, VDAC1, CDT1, RFC3, ARF1, HDAC3, GRIN2B, SST, RFC4, ATRX, PTTG1, EWSR1, VWF, GATA4, SETD1A, CHAT, TWNK, ENDOG, FLNA, FTL,
RFC2, CTSD, MYB, NGFR, NOS3, IGF2, PDGFB, BAG2, HVCN1, INA, HPRT1, MSH6, TBP, LBR, COPS5, MFN2, CDH5, PKM, HSPD1, TAGLN, FGF1, KRT10, DCTN2, OCLN, MYO1A,
NT5E, GMNN, ATP11A, FSCN2, BAG1, KAT5, SRF, TOP3A, MYBPC1, S100A4, TOPBP1, DICER1, PTGS2, RHO, U2AF2, PAX2, NUP153, RAN, FSCN3, SATB1, PAK1, MDH2, RAC2, GSK3B, MDC1,
MUS81, GCG, BUB3, PLK4, CDC7, PDGFRA, MYL2, GAP43, CTSS, RAD18, PLS1, MDH1, XIAP, SRY, VPS4A, LIG4, SAR1A, HLA-A, UBE2H, TSG101, ARF3, SYN1, ACTA1, COA8, NUP98,
YY1, RANBP2, PSIP1, NPPA, LIG1, PYGM, RAB1B, TNC, GDNF, UCP1, ALK, GRIA1, TPX2, SKP1, PYGL, HSPA8, STMN1, PKLR, PYGB, SUZ12, EMP2, TFRC, HLA-C, CARD17P, CBX3,
CD99, BCL6, NEK2, GOLPH3, KRT16, CTSB, HMGB2, SEC61A1, AURKA, RAP2B, SMAD2, XPA, CSF2, CCL2, SMARCA5, AQP4, XPC, KRT17, TOMM40, HMGB3, RNASE1, IDH2, SPO11, SIRT2, EIF2AK3,
UCP3, HIF1A, XRCC6, ERCC4, MAPK14, KIT, HSP90B1, HEXIM1, NKX2-1, PLA2G1B, NTF3, MYO1C, UBTF, OLIG2, GJB2, LAMP2, POT1, TXN, DNM1L, GOT2, ACTN4, ADSS2, APP, SUMO2, EXO1,
MIB1, ANLN, LMNB2, PAX6, OGG1, NIPBL, HTT, JUP, SLC25A17, MYH2, CDC25C, AICDA, CHD1, ROCK1, ZYX, TIMM23, MMUT, ZEB2, CENPF, HMOX1, SETD2, SHH, MYO1E, SMARCA1, LIG3,
PAX7, RUNX1, FANCA, STAT1, FYN, OGT, TRIM21, IDH1, NDUFA1, SMN1, SUMO3, DDIT3, NPTX2, GAN, CD5, CD38, IQGAP1, SPAST, ZHX2, NDC1, KIF23, PHB1, GRIN2A, PGK1, CDC27,
ERCC1, MKI67, PEX14, MYLK3, YWHAQ, HNRNPA1, ZKSCAN7, RASSF1, PLK2, CKAP5, LIMK1, KIF5B, MARCKS, PFKM, MYO7A, TOMM20, CENPA, BECN1, FEN1, MYH1, RARA, UCN, NDC80, RNF8, MYBPC2,
SYCP3, ANXA2, SGO1, KLF4, APAF1, GUSB, MAG, S100A9, APOE, ACO2, PRPF19, TINF2, MAOB, ATF6, SFTPB, KRT6A, DBN1, UNG, CXCL12, PKN1, MCM3, CLSPN, DYNLT1, NEXN, CASP6,
PTGER4, NXF1, SPP1, CAPN2, EIF2S1, RPA2, SLC1A2, SMARCC1, SETDB1, ERN1, FOXA1, DDB1, RAD9A, NME2, PTER, CXCL10, PRF1, NPS, KIF4A, RIGI, CCL3, TAF8, VCAM1, MAPK3, CD86,
P4HB, SEBOX, KRT9, RING1, GTF2B, EGR1, EEF1A1, BCR, EP300, CASP2, COX4I1, ATP4A, FXN, CAMK2G, CETN2, MTA1, ATRIP, PRM1, ATP12A, RAG1, TWIST1, PPIA, PTPN11, CDCA8, MX1,
CAV1, ODC1, IMPDH1, IMMT, NUP214, ACE, SARS1, SPTAN1, NUTF2, SEPTIN7, MCM4, CUL1, PIWIL1, RAD17, TMOD4, SMTN, ZW10, MFN1, CNTF, VDR, CARS1, LCK, INSR, JAK2, SIN3A,
NSF, RGPD3, H2AZ1, SYNM, ILK, KRT4, DGUOK, DBF4, TUBB, CA2, HMGA2, GSR, MCF2, RAE1, PAX3, FANCM, OPA1, XBP1, MET, KIF1A, CYB5A, NPHS1, ITGA2, UTRN, FBXO17,
SUPT6H, NFIX, IL1A, CDA, PROS1, UHRF1, KNG1, EIF4E, MNX1, SMAD3, CDK7, MYO1B, KIF2C, SUPT5H, TPR, NRF1, NFIC, HMGN1, REV1, STMN2, JAG2, SLBP, RCOR1, CDK8, TPM2,
ABCB1, POLH, TYR, LGALS1, ADA, TYMP, CXCL8, SHANK3, GZMB, CHMP4A, PNP, STN1, IFNB1, PPP1R14A, FBXO5, BGLAP, IRF3, VAV1, HNF4A, TICAM2, NPY, APC, PRMT5, KRT13, PGM1,
SIRT6, RAF1, MCM8, GOT1, RNF168, NDUFB11, KRT2, TLR3, VCP, SKP2, SIRT3, RUNX2, TPI1, CHD4, DEK, HNRNPU, CTNNB1, RANGAP1, RET, PRNP, ROCK1P1, MARK2, TACC3, CD19, SOX9,
OTC, RBBP4, H3C13, H3C14, H3C15, G6PC1, NSMF, DNA2, DLG1, MYL3, HBG2, AKAP13, SYNE1, GP2, MPO, WDR5, MYEF2, MYO10, SLC1A3, BARD1, G6PD, CENPH, ENO1, ASPM, ARHGAP1,
CNP, H1-1, CDX2, CFTR, BCHE, LDB3, FADD, PMS2, EIF4G1, CYP2E1, HNMT, ERCC5, RPS6KB1, PRL, TRRAP, ELANE, HMGA1, MYF6, RPS6, PTHLH, NIN, TAP1, RAB1A, NFKBIA, RHOB,
CCN2, TMSB4X, ERCC2, GADD45A, EED, FOXM1, PARG, LORICRIN, HOMER1, GRB2, CKM, NME4, HSD3B1, HDAC4, BMP4, RAG2, ZBTB16, TOP2B, PTGS1, SLC4A1, HK2, RLBP1, HSF1, TNS1, CHAF1A,
CA4, ATP5PO, TPM3, CENPV, ASCL1, KMT2B, PDPN, MYOCD, ARID1A, PARD6A, NUP62, TTL, EEF2, GAD2, TLR9, APRT, AGO2, HBB, MUC1, ANXA1, MAPRE1, FUS, RANBP1, ROM1, FANCI,
WAPL, KDM6A, PPARGC1A, CFL1, CD24, ITPR1, GALC, CDKN1B, MCPH1, SUMO1, ACTA2, GLI1, GATA3, ALOX5, GATA2, CDC25A, NUP107, EEA1, MYCN, PPP1CA, BRIP1, FANCC, ATIC, UBE2S, ZMPSTE24,
MYOM2, NDEL1, XRCC1, BBOX1, NPC1, GFER, EDN1, SLC2A1, ITPR3, H1-2, SEPTIN9, LEP, SDF4, MYL1, LGALS3, CASP7, EEF1A1P6, TFE3, NFIB, AHR, FLNC, DLG3, DIAPH3, CUL5, CHMP4B,
MAVS, UBE2K, CDSN, ATG5, OGDH, MCM10, LATS1, KMT2A, GJB6, FGFR1, EP400, TCHH, DDX47, PRIM1, H1-0, MAOA, EDNRB, SNAI1, SNRPD1, RELA, ARF6, XRCC4, LAP3, HNRNPK, DHX8,
CLEC10A, PCGF2, CLDN7, S100A6, MYOT, SERPINE2, GRP, ACTC1, MSTN, LEMD3, FZR1, NME3, MEF2C, F2, ABCG2, HOXA9, MYH10, H1-5, POU5F1, CDC16, REST, CTCFL, VIP, TPPP, SMC5,
XRCC3, CHFR, COX6CP4, PSD, FLT1, TNFRSF1A, HUS1, TRPV1, IL10, AK1, SUN1, IRS1, GYPE, RPS3, NPB, DOT1L, KRT6B, GTF3C1, VHL, B2M, BMP2, ARHGAP35, ACR, MC1R, CDC5L,
TLR4, KAT2A, NUF2, IFNG, KRT15, MSH3, ACKR1, CPSF1, SYNPO, PTPN12, BRD2, ACTG2, ESCO1, PTBP1, SIRT7, BST2, CHCHD4, TRIM28, ATF3, GPI, IL4, WDHD1, UIMC1, GAST, PRM2,
PPP2CA, ADCY2, PLAU, GUK1, CRK, PTPN3, MBTPS1, ACTN2, SRRM1, CLDN1, CUL2, SH2D3A, TAL1, SNRPN, CYP1A1, SAG, HSPB1, NFIA, PI3, PHF1, STAU1, GLS2, RNF4, TIMM44, PRDX5,
UQCRFS1, NEUROD1, TYMS, RPA1, MEN1, LDHB, TNKS, ISL1, WEE1, IL3, TMOD1, CDK6, ADK, SMC2, CNN1, ROCK2, GPR162, CETN1, CR1, GYPC, CTSL, DBH, FBXW7, TLR7, CD7,
SERPINB6, MPV17, SNORA29, CASK, MMP11, SPARC, ELOB, MOG, ETS1, RAB8A, CD63, VDAC2, FOXP3, MAP6, CYP2B6, GLS, PIP, KIF3A, SURF1, CARM1, PTPRD, SLK, NCOR1, BCKDHB, KIF2A,
HMGN2, REN, SSRP1, KDM6B, KRTAP11-1, PSEN1, SERPINA4, PLG, KLF1, CUL4A, SYK, TYRO3, DLG4, SMARCAL1, PPY, HGS, ZNF135, PPP1CB, POTEF, UBE2N, MECOM, FGF7, MYL6, RACGAP1, PBRM1,
HCK, JARID2, TGM1, KNL1, ARHGDIA, PPP4C, SUPT4H1, CRP, HTRA2, NDUFA5, SYCP1, DNAJB1, CPAP, MACF1, AMACR, SSBP1, SMARCE1, PAX5, KLHL2, HBZ, DYRK1A, ACT, RPS6KA5, MTERF1, TET2,
CSNK2A1, ECT2, ACTR2, SOX10, KLF10, MUC5B, KDR, REV3L, SNAI2, HJURP, ALYREF, CD40, KIFC1, CPSF3, ITGA2B, PPA1, GNRH1, TTR, MAPK1, PRMT1, LDHA, DAG1, PRPF8, GH1, TIMP1,
CXCR4, IGF1R, FMR1, MLC1, CSH2, PTCH1, ABL1, KAT7, FBXO32, SCARB2, SLC26A4, TNP2, RYR1, IRF1, HNRNPA2B1, PALLD, HDAC5, BFSP2, SIRT5, PPP1CC, DROSHA, E2F4, ASH2L, PLN, PPIG,
AURKC, MPG, ACTN1, DTL, POTEI, CYP26A1, NECTIN1, TARBP2, NFE2, TERF2, IFNA2, RRM2B, SEC13, CASQ1, CCK, TBX1, FGFR2, BICD1, PDGFRB, EIF6, SS18, LALBA, CFL2, MSL2, RECQL4,
DPYSL2, CD163, DNMT3L, MMP1, DKC1, MMP10, ZFPM1, SSH1, PHB2, ITGB1, SFTPC, ISG20, ING1, BRWD1, LEF1, LYN, ATF4, CDK5RAP2, LTF, TFB2M, HSPA5, CCND2, LMAN1, DDB2, CBL,
MYO1G, MCM5, H3-5, CARTPT, TIA1, RNASEL, H1-4, SQSTM1, CENPT, EIF5B, HDAC8, SP1, SIRT4, MYOC, ITGB3, DHX15, CTNND1, POLL, CLASP2, CASQ2, HLCS, DUT, RAB27A, GRIP1, SMAD4,
GPHN, ELAVL3, PROS2P, ANK3, BNIP3, KIF15, TCF3, REM2, SMC1A, SMARCC2, ACOT1, NFAT5, CSF1R, PADI4, BAIAP2, MCAM, STAG2, NRG1, NEDD4, SERPINA6, MARCHF7, FLNB, SNRNP200, SDHC, WASL,
NEDD1, PLCG1, SEPTIN6, DSTN, STK11, AVP, ADNP, ME3, FABP7, EIF4EBP1, SDHD, RMI1, DLGAP5, ZNF629, ZNF569, ZNF763, ZNF501, ITGB4, ARHGEF1, SCIN, DDX21, RTF1, H1-3, ZNF44, PEX3,
NPHS2, BCL6B, DHODH, ACTL6A, NBN, NUMB, CD33, TGOLN2, SLX4, TRAC, TOP2A, TIPIN, AKR1B1, FOXO4, KDM4A, MED12, ACE2, MED1, MTA2, THBD, FAM20C, ELL, COX5A, CRYZ, HSPB8,
SHANK2, CKMT2, RPL5, RACK1, CLEC2A, MCM6, SF3A2, DST, PRMT2, FKBP4, IGHV1-2, RTN4, ASF1A, HOXD9, MYH3, OAT, ESPN, NOS2, VPS72, IGF2R, SAFB, AQP1, CSNK2B, TENT4A, SLC25A4,
CDC23, FUT3, RBX1, SET, RBPJ, KRT3, MAGOHB, CEP152, ESR2, ELP3, PPEF1, MUTYH, CD46, MAP1S, CDKN1C, PRKD1, MITF, MLLT1, TIAM1, HAVCR1, UBE2D2, CTSK, HLA-DRB1, AFDN, PLAT,
PRPF3, RPS19, APPL1, ZNF436, FANCF, TAPBP, MAGOH, KIF20A, PPARA, ID2, HSPA9, ANK2, SLC17A5, GFI1, LPO, CEP135, UBE3A, HAS1, NF2, NRCAM, XRCC2, SCGB1A1, FABP3, ELOC, RAD23B,
SHANK1, CHMP2A, CEP290, TGFBR2, SAMM50, PIN1, AMPD1, CCNA2, IL2RA, CD40LG, POLG2, EPCAM, CTBP1, NHERF1, PLOD1, NONO, YBX1, STIM1, BLOC1S2, ISG15, HOXC13, AIRE, RNF20, CCND3, BTK,
HCFC1, DISC1, REL, RNPS1, MRAP, DCLK1, SUMF2, DNM1, BLM, SBDS, EIF5, MGAT5, TUB, LOX, POLRMT, NPPB, OSBP, CSH1, NPAT, SPTBN1, CCNC, SEPTIN4, SPI1, PISD, FOSL1,
TREX2, SELE, APOB, SPG7, NME1-NME2, HAT1, SERPINB1, RPS14, SERPINH1, DUX4L6, CBX7, LDLR, PPP1R9B, WIPF2, PABPC1, EHMT1, CHMP6, CD69, TRIM5, SRCAP, DDX5, HSPA1A, CDC25B, CIITA, AMPD3,
ANAPC11, LRRK2, ATAD5, AMPH, PIF1, PAX8, ATP2A2, SEMA3A, MATR3, SDHB, RO60, SRPK1, DGCR8, IMPDH2, PPP2CB, RICTOR, SCARB1, CD80, MAP1A, SLC25A27, AGER, MYO9B, GABARAP, RNF2, CNR1,
PLK3, RUVBL2, ZWILCH, CTRL, CYTH1, CSTF2, SLU7, PARP2, STIL, KRT31, PBX1, TGM2, TGFB2, NOX4, CABIN1, CHD3, PEX19, BDP1, FECH, FLI1, VDAC3, PPP3CA, GTF2H4, DAAM1, MMP14,
HAND2, MAPK9, AK2, CDC73, FMN2, PALB2, KIF5A, KTN1, WDR1, CCR7, RRM2, NUP133, MED13, HMGCR, EIF4B, STARD13, LIMK2, SEC63, CKMT1B, TNP1, NUP88, PPP5C, GRM5, KDM5B, NHP2,
USP7, PPP6C, NPSR1, KDM5C, MUC2, ANXA7, EFTUD2, CKAP2, ZWINT, GLE1, DYNC2H1, KCNJ10, ID1, SP6, E2F6, NUDC, MMP3, BCAR1, CD36, PDIA3, ARHGAP18, KIF3B, VPS28, ABCD1, PEX16
